Set: TYK2
Species: Homo sapiens
Database: Harmonizome dataset Kinase Library Tyrosine Kinome Atlas
Description: tyrosine kinase 2. This gene encodes a member of the tyrosine kinase and, more specifically, the Janus kinases (JAKs) protein families. This protein associates with the cytoplasmic domain of type I and type II cytokine receptors and promulgate cytokine signals by phosphorylating receptor subunits. It is also component of both the type I and type III interferon signaling pathways. As such, it may play a role in anti-viral immunity. A mutation in this gene has been associated with hyperimmunoglobulin E syndrome (HIES) - a primary immunodeficiency characterized by elevated serum immunoglobulin E. [provided by RefSeq, Jul 2008] (NCBI Entrez Gene Database, 7297)
Set type: kinase
Association: substrate-kinase associations from high-thorughput and low-thoroughput phosphoproteomics data
Measurement: protein expression by mass spectrometry

Genes (100):
- PLPPR4 (phospholipid phosphatase related 4)
- PPP2R5E (protein phosphatase 2 regulatory subunit B'epsilon)
- EIF3I (eukaryotic translation initiation factor 3 subunit I)
- THRB (thyroid hormone receptor beta)
- MIS18BP1 (MIS18 binding protein 1)
- GTF2F2 (general transcription factor IIF subunit 2)
- PM20D2 (peptidase M20 domain containing 2)
- EIF1 (eukaryotic translation initiation factor 1)
- EIF1B (eukaryotic translation initiation factor 1B)
- RASGRP4 (RAS guanyl releasing protein 4)
- USP31 (ubiquitin specific peptidase 31)
- ESYT2 (extended synaptotagmin 2)
- EML4 (EMAP like 4)
- SNAP23 (synaptosome associated protein 23)
- WWP2 (WW domain containing E3 ubiquitin protein ligase 2)
- SEC14L1 (SEC14 like lipid binding 1)
- TIGIT (T cell immunoreceptor with Ig and ITIM domains)
- DDX39A (DExD-box helicase 39A)
- NOX5 (NADPH oxidase 5)
- GOT2 (glutamic-oxaloacetic transaminase 2)
- NDUFS6 (NADH:ubiquinone oxidoreductase subunit S6)
- FCHO1 (FCH and mu domain containing endocytic adaptor 1)
- NAALADL2 (N-acetylated alpha-linked acidic dipeptidase like 2)
- TFRC (transferrin receptor)
- PTPN7 (protein tyrosine phosphatase non-receptor type 7)
- MKNK1 (MAPK interacting serine/threonine kinase 1)
- SEC14L2 (SEC14 like lipid binding 2)
- SEC14L3 (SEC14 like lipid binding 3)
- FKBP10 (FKBP prolyl isomerase 10)
- MAK (male germ cell associated kinase)
- ITSN1 (intersectin 1)
- SHROOM1 (shroom family member 1)
- CUEDC2 (CUE domain containing 2)
- MPL (MPL proto-oncogene, thrombopoietin receptor)
- LHX3 (LIM homeobox 3)
- CRYZ (crystallin zeta)
- TRPC6 (transient receptor potential cation channel subfamily C member 6)
- MOK (MOK protein kinase)
- SNRPA1 (small nuclear ribonucleoprotein polypeptide A')
- PWP2 (PWP2 small subunit processome component)
- CHAF1B (chromatin assembly factor 1 subunit B)
- EARS2 (glutamyl-tRNA synthetase 2, mitochondrial)
- GRAMD4 (GRAM domain containing 4)
- NDUFB10 (NADH:ubiquinone oxidoreductase subunit B10)
- RALGPS2 (Ral GEF with PH domain and SH3 binding motif 2)
- PRUNE2 (prune homolog 2 with BCH domain)
- N4BP3 (NEDD4 binding protein 3)
- WDR62 (WD repeat domain 62)
- BAG4 (BAG cochaperone 4)
- CKS1B (CDC28 protein kinase regulatory subunit 1B)
- CYB5R1 (cytochrome b5 reductase 1)
- C8A (complement C8 alpha chain)
- LRP11 (LDL receptor related protein 11)
- SH2D3C (SH2 domain containing 3C)
- CD300LB (CD300 molecule like family member b)
- SMC4 (structural maintenance of chromosomes 4)
- IRS4 (insulin receptor substrate 4)
- PHB2 (prohibitin 2)
- AURKA (aurora kinase A)
- SRGAP1 (SLIT-ROBO Rho GTPase activating protein 1)
- PTPRE (protein tyrosine phosphatase receptor type E)
- PTPRA (protein tyrosine phosphatase receptor type A)
- HSPB1 (heat shock protein family B (small) member 1)
- DDX39B (DExD-box helicase 39B)
- MAPK1 (mitogen-activated protein kinase 1)
- CBARP (CACN subunit beta associated regulatory protein)
- PPP1R18 (protein phosphatase 1 regulatory subunit 18)
- INPP4B (inositol polyphosphate-4-phosphatase type II B)
- CHRNB1 (cholinergic receptor nicotinic beta 1 subunit)
- MOV10 (Mov10 RNA helicase)
- KCNN1 (potassium calcium-activated channel subfamily N member 1)
- ITGA4 (integrin subunit alpha 4)
- CCT8 (chaperonin containing TCP1 subunit 8)
- SPATS2L (spermatogenesis associated serine rich 2 like)
- DDX46 (DEAD-box helicase 46)
- AAK1 (AP2 associated kinase 1)
- RASA3 (RAS p21 protein activator 3)
- NKX3-1 (NK3 homeobox 1)
- EIF5A (eukaryotic translation initiation factor 5A)
- STAT1 (signal transducer and activator of transcription 1)
- ASPM (assembly factor for spindle microtubules)
- DENND1A (DENN domain containing 1A)
- HYAL2 (hyaluronidase 2)
- TTC4 (tetratricopeptide repeat domain 4)
- IL10RA (interleukin 10 receptor subunit alpha)
- KLHDC3 (kelch domain containing 3)
- FBXO11 (F-box protein 11)
- ERCC6L (ERCC excision repair 6 like DNA helicase)
- IRS1 (insulin receptor substrate 1)
- RHOG (ras homolog family member G)
- SYNCRIP (synaptotagmin binding cytoplasmic RNA interacting protein)
- PPP1R14B (protein phosphatase 1 regulatory inhibitor subunit 14B)
- ZNF579 (zinc finger protein 579)
- CHRNA7 (cholinergic receptor nicotinic alpha 7 subunit)
- PVRIG (PVR related immunoglobulin domain containing)
- THADA (THADA armadillo repeat containing)
- GSK3A (glycogen synthase kinase 3 alpha)
- CMKLR1 (chemerin chemokine-like receptor 1)
- LANCL3 (LanC like family member 3)
- EGR1 (early growth response 1)
